Organism: Homo sapiens
Source: Harmonizome dataset Pathway Commons Protein-Protein Interactions
Set type: interacting protein
Association: protein-protein associations from low-throughput or high-throughput protein-protein interaction data
Measurement: association by data aggregation

Genes (40):
- ACLY (ATP citrate lyase)
- ACTB (actin beta)
- ACTG1 (actin gamma 1)
- ACTN4 (actinin alpha 4)
- BIN1 (bridging integrator 1)
- CDK6 (cyclin dependent kinase 6)
- CDKN2A (cyclin dependent kinase inhibitor 2A)
- EEF2 (eukaryotic translation elongation factor 2)
- EGFR (epidermal growth factor receptor)
- ELAVL1 (ELAV like RNA binding protein 1)
- EPHA3 (EPH receptor A3)
- ERBB2 (erb-b2 receptor tyrosine kinase 2)
- GAPDH (glyceraldehyde-3-phosphate dehydrogenase)
- HNRNPA2B1 (heterogeneous nuclear ribonucleoprotein A2/B1)
- HNRNPC (heterogeneous nuclear ribonucleoprotein C)
- HRAS (HRas proto-oncogene, GTPase)
- HSP90AA1 (heat shock protein 90 alpha family class A member 1)
- HSP90AB1 (heat shock protein 90 alpha family class B member 1)
- HSPA4 (heat shock protein family A (Hsp70) member 4)
- HSPA8 (heat shock protein family A (Hsp70) member 8)
- HSPA9 (heat shock protein family A (Hsp70) member 9)
- MCM6 (minichromosome maintenance complex component 6)
- MMRN1 (multimerin 1)
- MTR (5-methyltetrahydrofolate-homocysteine methyltransferase)
- MYL12A (myosin light chain 12A)
- PCNA (proliferating cell nuclear antigen)
- PDCD6 (programmed cell death 6)
- RAB5A (RAB5A, member RAS oncogene family)
- RAB5B (RAB5B, member RAS oncogene family)
- RAB5C (RAB5C, member RAS oncogene family)
- RUVBL2 (RuvB like AAA ATPase 2)
- SNRPA (small nuclear ribonucleoprotein polypeptide A)
- SNRPB (small nuclear ribonucleoprotein polypeptides B and B1)
- TUBA1A (tubulin alpha 1a)
- TUBA1C (tubulin alpha 1c)
- TUBB (tubulin beta class I)
- TUBB4B (tubulin beta 4B class IVb)
- UBC (ubiquitin C)
- UBE4B (ubiquitination factor E4B)
- USP26 (ubiquitin specific peptidase 26)

Gene list: RIN2
Ras and Rab interactor 2. The RAB5 protein is a small GTPase involved in membrane trafficking in the early endocytic pathway. The protein encoded by this gene binds the GTP-bound form of the RAB5 protein preferentially over the GDP-bound form, and functions as a guanine nucleotide exchange factor for RAB5. The encoded protein is found primarily as a tetramer in the cytoplasm and does not bind other members of the RAB family. Mutations in this gene cause macrocephaly alopecia cutis laxa and scoliosis (MACS) syndrome, an elastic tissue disorder, as well as the related connective tissue disorder, RIN2 syndrome. Alternative splicing results in multiple transcript variants. [provided by RefSeq, Jun 2011] (NCBI Entrez Gene Database, 54453)
Link: http://www.ncbi.nlm.nih.gov/gene/54453
